Gene set: CELSR2
Species: Homo sapiens
Database: Harmonizome dataset Pathway Commons Protein-Protein Interactions
Description: cadherin, EGF LAG seven-pass G-type receptor 2. The protein encoded by this gene is a member of the flamingo subfamily, part of the cadherin superfamily. The flamingo subfamily consists of nonclassic-type cadherins; a subpopulation that does not interact with catenins. The flamingo cadherins are located at the plasma membrane and have nine cadherin domains, seven epidermal growth factor-like repeats and two laminin A G-type repeats in their ectodomain. They also have seven transmembrane domains, a characteristic unique to this subfamily. It is postulated that these proteins are receptors involved in contact-mediated communication, with cadherin domains acting as homophilic binding regions and the EGF-like domains involved in cell adhesion and receptor-ligand interactions. The specific function of this particular member has not been determined. [provided by RefSeq, Jul 2008] (NCBI Entrez Gene Database, 1952)
Link: http://www.ncbi.nlm.nih.gov/gene/1952
Set type: interacting protein
Association: protein-protein associations from low-throughput or high-throughput protein-protein interaction data
Measurement: association by data aggregation

Genes (20):
- CRK (CRK proto-oncogene, adaptor protein)
- CSNK2A1 (casein kinase 2 alpha 1)
- CSNK2A2 (casein kinase 2 alpha 2)
- CSNK2B (casein kinase 2 beta)
- CTNND1 (catenin delta 1)
- CTNND2 (catenin delta 2)
- EGFR (epidermal growth factor receptor)
- ERBB2 (erb-b2 receptor tyrosine kinase 2)
- ERBB3 (erb-b2 receptor tyrosine kinase 3)
- ERBB4 (erb-b2 receptor tyrosine kinase 4)
- FER (FER tyrosine kinase)
- FYN (FYN proto-oncogene, Src family tyrosine kinase)
- GARS1 (glycyl-tRNA synthetase 1)
- KLF6 (KLF transcription factor 6)
- NCK1 (NCK adaptor protein 1)
- PHF10 (PHD finger protein 10)
- PTPN1 (protein tyrosine phosphatase non-receptor type 1)
- RYK (receptor like tyrosine kinase)
- SRC (SRC proto-oncogene, non-receptor tyrosine kinase)
- UBC (ubiquitin C)
